# lipoprotein particle receptor activity

Organism: Macaca mulatta
Source: Gene Ontology annotations
Aspect: molecular function
Evidence codes: IBA biological aspect of ancestor; IEA electronic annotation

Combining with a lipoprotein particle and delivering the lipoprotein particle into the cell via endocytosis. A lipoprotein particle, also known as a lipoprotein, is a clathrate complex consisting of a lipid enwrapped in a protein host without covalent binding in such a way that the complex has a hydrophilic outer surface consisting of all the protein and the polar ends of any phospholipids.

Genes annotated directly (1):
- APOBR (apolipoprotein B receptor): enables, IEA

Genes annotated directly: enables, IBA (9):
- LRP3 (LDL receptor related protein 3)
- LRP8 (LDL receptor related protein 8)
- LRP12 (LDL receptor related protein 12)
- LDLRAD3 (low density lipoprotein receptor class A domain containing 3)
- CORIN (corin, serine peptidase)
- LRP4 (LDL receptor related protein 4)
- CD320 (CD320 molecule)
- LRP1 (LDL receptor related protein 1)
- VLDLR (very low density lipoprotein receptor)

Further genes annotated to more specific terms (11):
CD36 CXCL16 ILDR1 LDLR LRP10 LRP1B LRP6 OLR1 SCARB1 STAB1 STAB2

Identifier: GO:0030228
Synonyms: lipoprotein receptor activity
Parent terms: is a cargo receptor activity
Child terms with annotated genes: low-density lipoprotein particle receptor activity (12); very-low-density lipoprotein particle receptor activity (4); high-density lipoprotein particle receptor activity (2); oxidised low-density lipoprotein particle receptor activity (1)
